Organism: Mus musculus
Source: Enrichr library MGI Mammalian Phenotype 2017
Set type: genes associated with a phenotype

Genes (12):
- Abca12 (ATP-binding cassette, sub-family A member 12)
- Chuk (conserved helix-loop-helix ubiquitous kinase)
- Dgat2 (diacylglycerol O-acyltransferase 2)
- Fbn1 (fibrillin 1)
- Foxp3 (forkhead box P3)
- Fst (follistatin)
- Irf6 (interferon regulatory factor 6)
- Kdf1 (keratinocyte differentiation factor 1)
- Ryr1 (ryanodine receptor 1, skeletal muscle)
- Slc27a4 (solute carrier family 27 (fatty acid transporter), member 4)
- Snap29 (synaptosomal-associated protein 29)
- Tgm1 (transglutaminase 1, K polypeptide)

Set: MP:0001198 tight skin
